Organism: Homo sapiens
Source: Harmonizome dataset CCLE Cell Line Gene Mutation Profiles
Set type: cell line
Association: gene-cell line associations by mutation of gene in cell line
Measurement: gene mutation by hybrid capture sequencing

Genes (80):
- MAP3K14 (mitogen-activated protein kinase kinase kinase 14)
- EGF (epidermal growth factor)
- MAP3K1 (mitogen-activated protein kinase kinase kinase 1)
- POU5F1B (POU class 5 homeobox 1B)
- MYO3A (myosin IIIA)
- MAP3K21 (mitogen-activated protein kinase kinase kinase 21)
- DDX6 (DEAD-box helicase 6)
- PIK3C2G (phosphatidylinositol-4-phosphate 3-kinase catalytic subunit type 2 gamma)
- ULK4 (unc-51 like kinase 4)
- ETV1 (ETS variant transcription factor 1)
- SERPINB4 (serpin family B member 4)
- ALPK1 (alpha kinase 1)
- ITPR2 (inositol 1,4,5-trisphosphate receptor type 2)
- HNF1A (HNF1 homeobox A)
- PTK6 (protein tyrosine kinase 6)
- GUCY2C (guanylate cyclase 2C)
- NOTCH4 (notch receptor 4)
- ETV6 (ETS variant transcription factor 6)
- ERBB4 (erb-b2 receptor tyrosine kinase 4)
- TRIP11 (thyroid hormone receptor interactor 11)
- MAML3 (mastermind like transcriptional coactivator 3)
- EPHA6 (EPH receptor A6)
- PDE4DIP (phosphodiesterase 4D interacting protein)
- MYLK (myosin light chain kinase)
- PRKDC (protein kinase, DNA-activated, catalytic subunit)
- RPS6KL1 (ribosomal protein S6 kinase like 1)
- RPS6KA5 (ribosomal protein S6 kinase A5)
- CACNB2 (calcium voltage-gated channel auxiliary subunit beta 2)
- RAD50 (RAD50 double strand break repair protein)
- FN1 (fibronectin 1)
- ADGRG4 (adhesion G protein-coupled receptor G4)
- NEK3 (NIMA related kinase 3)
- NR1H2 (nuclear receptor subfamily 1 group H member 2)
- AURKC (aurora kinase C)
- PIK3C2A (phosphatidylinositol-4-phosphate 3-kinase catalytic subunit type 2 alpha)
- UBE3B (ubiquitin protein ligase E3B)
- CYP24A1 (cytochrome P450 family 24 subfamily A member 1)
- HSPB1 (heat shock protein family B (small) member 1)
- GRIA3 (glutamate ionotropic receptor AMPA type subunit 3)
- ILK (integrin linked kinase)
- CYP1B1 (cytochrome P450 family 1 subfamily B member 1)
- VEGFC (vascular endothelial growth factor C)
- PCDH15 (protocadherin related 15)
- STK31 (serine/threonine kinase 31)
- NYNRIN (NYN domain and retroviral integrase containing)
- NPR1 (natriuretic peptide receptor 1)
- ERBB3 (erb-b2 receptor tyrosine kinase 3)
- PIKFYVE (phosphoinositide kinase, FYVE-type zinc finger containing)
- RECQL4 (RecQ like helicase 4)
- LATS2 (large tumor suppressor kinase 2)
- AXL (AXL receptor tyrosine kinase)
- BID (BH3 interacting domain death agonist)
- CLTCL1 (clathrin heavy chain like 1)
- NCAM1 (neural cell adhesion molecule 1)
- HSPB8 (heat shock protein family B (small) member 8)
- NUP214 (nucleoporin 214)
- MAPK4 (mitogen-activated protein kinase 4)
- ITGB1 (integrin subunit beta 1)
- SIX4 (SIX homeobox 4)
- MAP3K4 (mitogen-activated protein kinase kinase kinase 4)
- PRKAA2 (protein kinase AMP-activated catalytic subunit alpha 2)
- MAF (MAF bZIP transcription factor)
- TTN (titin)
- KLK7 (kallikrein related peptidase 7)
- FLNB (filamin B)
- MYO3B (myosin IIIB)
- AAK1 (AP2 associated kinase 1)
- TTK (TTK protein kinase)
- DACH1 (dachshund family transcription factor 1)
- VEGFA (vascular endothelial growth factor A)
- MCM4 (minichromosome maintenance complex component 4)
- FLI1 (Fli-1 proto-oncogene, ETS transcription factor)
- GNAS (GNAS complex locus)
- PKHD1 (PKHD1 ciliary IPT domain containing fibrocystin/polyductin)
- TP63 (tumor protein p63)
- PAX3 (paired box 3)
- FZD1 (frizzled class receptor 1)
- AKAP12 (A-kinase anchoring protein 12)
- ADAM28 (ADAM metallopeptidase domain 28)
- UNC13C (unc-13 homolog C)

Set: KE97
A immortal human stomach-derived cell line cell that has the characteristics: Human cell line derived from intraperitoneal metastasis of gastric cancer (Cell Line Ontology, CLO_0050806)
